Set: fungal-type cell wall chitin biosynthetic process (GO:0034221)
Species: Saccharomyces cerevisiae
Database: YeastEnrichr library GO Biological Process 2018
Set type: genes annotated to a Gene Ontology biological process

Genes (14):
- YMR085W (uncharacterized protein)
- BMH2 (14-3-3 family protein BMH2)
- SKT5 (Skt5p)
- BCH1 (exomer complex subunit)
- CHS7 (Chs7p)
- YEA4 (Yea4p)
- BUD7 (exomer complex subunit)
- BMH1 (14-3-3 family protein BMH1)
- BCH2 (Bch2p)
- CHS3 (chitin synthase CHS3)
- PCM1 (phosphoacetylglucosamine mutase PCM1)
- CHS6 (Chs6p)
- YMR084W (putative glutamine--fructose-6-phosphate transaminase)
- GFA1 (glutamine--fructose-6-phosphate transaminase (isomerizing) GFA1)
